negative regulation of neurofibrillary tangle assembly
Homo sapiens, Gene Ontology annotations

Any process that stops, prevents or reduces the frequency, rate or extent of neurofibrillary tangle assembly.

Identifier: GO:1902997
Synonyms: down regulation of neurofibrillary tangle assembly; down regulation of neurofibrillary tangle formation; down-regulation of neurofibrillary tangle assembly; down-regulation of neurofibrillary tangle formation; downregulation of neurofibrillary tangle assembly; downregulation of neurofibrillary tangle formation
Parent terms: is a negative regulation of inclusion body assembly; is a regulation of neurofibrillary tangle assembly
Regulates: negatively regulates neurofibrillary tangle assembly
Aspect: biological process
Evidence codes: IDA direct assay; IEA electronic annotation; ISS sequence or structural similarity

Genes annotated directly (2):
- MIR219A1 (microRNA 219a-1): acts upstream of, IDA (occurs in brain; occurs in brain) PMID:30556160
- SORL1 (sortilin related receptor 1): involved in, ISS; IEA
